APOBEC3G Mediated Resistance To HIV-1 Infection
Homo sapiens, Enrichr library Reactome Pathways 2024

Set type: genes taking part in a curated pathway
Resource: https://reactome.org/download-data

Genes (11):
APOBEC3G, GAG-POL, BANF1, VIF, PPIA, HMGA1, PSIP1, REV, GAG, SGTA, VPR
